ZNF10 (zinc finger protein 10)
Homo sapiens, ChEA3, Enrichr query co-occurrence library

Content: the 300 genes that most often appear with the factor in gene lists submitted for enrichment analysis

Co-occurring genes (297):
EGR1, NCOA3, ZNF84, COLEC11, HOOK2, FOS, NR4A2, POLR1B, LRIG1, CADPS2, ARID5B, FZD9, ATF3, TENT5C, LCOR, PTBP2, HNRNPU, ZNF268, ZNF529, BHLHE40, CHD6, PIK3R1, ZNF253, IRS2, FEM1C,
ZNF331, ARHGAP42, AURKB, TSPYL2, HOOK1, PDPK1, NR4A3, ZNF605, ZNF493, MCM2, FAM169A, ZNF140, ZNF273, RGS2, JUN, EPRS1, TP53INP1, ABLIM1, SESN3, SOX4, HHAT, VSIG2, ID2, KIT, FGFR1,
ARRDC3, ATOSA, FOSB, DLEC1, DDIT4, TXNIP, NFIA, CXCL10, PELI1, NEURL1, ZNF91, EFNB2, HECA, MYLIP, KLHL24, ZNF117, SGK1, DUSP12, GABARAPL1, ZNF608, SYTL2, RORA, BCLAF1, ABCA5, ITM2C,
NFIB, KLF4, ADM, B3GNT2, SERPINB8, PXDN, TRIM36, ZNF606, TUFT1, CDK6, DUSP4, KLHL15, PGAP1, ZNF107, ZNF141, ZNF43, GDF15, GADD45B, H2BC21, POPDC1, PIGU, AUTS2, ZBTB20, GOLGA8A, PMAIP1,
ZNF682, FNBP1L, CPA4, PCDHB16, ZNF83, PDE4D, RFX3, ZNF571, ZNF441, ETV5, NBEA, SLC7A11, SORBS1, ZNF567, DDR2, DDIT3, METAP2, ZNF711, NR1D2, OGA, ZNF92, MELTF, CITED2, BTG2, SESN1,
OSER1, KLF5, PIK3R3, SLC38A1, FYN, PTP4A3, BMAL1, POLR1G, TSC22D3, AHI1, ENC1, INSIG1, APOLD1, BCL2L11, ZBTB10, PLAG1, MYO5C, SPRY2, SYT11, DMTF1, ZNF566, EFHC1, DNAJB4, HSPH1, ARRDC4,
NKTR, BIRC3, ZNF615, ZNF829, CDKN1A, GADD45A, DMD, ELL2, PRKCSH, SKIL, CHEK2, ATRX, MYC, SATB1, NEDD4L, ZNF248, KCNMB3, TRIM2, KBTBD8, ZFP36, RHOB, JMY, VEGFA, CEMIP2, PLPPR3,
SYNE2, SGK3, EPHA4, MYBL1, RIMKLB, TENT5A, TSPAN7, OGT, KIF21A, TCF7L2, SERPINI1, ATP1B1, ID1, PRKACB, MXD1, SMIM29, NLRP6, ZNF254, N4BP2, CTDSP2, JUNB, PATJ, ATP8A1, ASNS, MLF2,
EPM2AIP1, REV3L, SDC2, RSRP1, PMEPA1, IKZF2, TIPARP, XK, ZMAT1, PLK2, DUSP5, MALAT1, KLF12, GUCY1A1, BACH2, TGFBR3, NFIL3, INTS6, ABCB1, MAP3K8, ZNF350, MAP1B, ZNF614, PBX1, FOXO1,
ITPR1, NAP1L3, JMJD1C, SOCS2, CCN2, THBS1, SRSF6, SPRY1, PDE3B, ZNF260, SCML2, BTG1, HOMER1, CFAP44, PDCD4, ZNF528, ARL4C, BAZ2B, CHN1, WDR47, ERRFI1, HDAC9, ID4, TGIF1, FAM53C,
ZNF239, CREBRF, DSEL, USP53, ID3, FRY, VAMP1, MTUS1, SH3BGRL2, KIF3A, NCALD, CHKA, TP53INP2, SLC16A14, CCNG2, CSRNP1, PHLDA1, PCDH9, RETREG1, DZIP3, ZNF451, H2BC5, ZNF577, BCL11A, H2AC6,
GCNT4, SELENOP, ZNF93, ZNF138, VLDLR, CPEB4, TOB1, LUC7L3, PELI2, NFKBIZ, ZDHHC23, HSPA1A, ZNF33B, LONRF2, HERC5, MEST, RALGAPA1, KLF6, ZNF518A, SLC19A2, IVNS1ABP, ADNP
